3'-phosphoadenosine 5'-phosphosulfate metabolic process
Homo sapiens, miEAA, miRPathDB GO Biological process mature

microRNAs (2):
hsa-miR-124-3p, hsa-miR-199a-5p
